# triglyceride biosynthetic process

Organism: Canis lupus familiaris
Source: Gene Ontology annotations
Aspect: biological process
Evidence codes: IBA biological aspect of ancestor; IEA electronic annotation

The chemical reactions and pathways resulting in the formation of a triglyceride, any triester of glycerol.

Genes annotated directly (1):
- DGAT1 (diacylglycerol O-acyltransferase 1): involved in, IEA; IBA

Genes annotated directly: involved in, IEA (10):
AGPAT2, GPAT2, GPAM, PNPLA3, AGMO, GPAT3, LPIN2, GPAT4, LPIN1, GNPAT

Genes annotated directly: involved in, IBA; IEA (5):
DGAT2, MOGAT3, MOGAT2, LPIN3, MOGAT1

Identifier: GO:0019432
Synonyms: triacylglycerol biosynthesis; triacylglycerol biosynthetic process; triglyceride anabolism; triglyceride biosynthesis; triglyceride formation; triglyceride synthesis
Parent terms: is a triglyceride metabolic process; is a acylglycerol biosynthetic process
